Organism: Drosophila melanogaster
Source: Alliance of Genome Resources disease annotations
Evidence codes: IEA electronic annotation

Associated genes (1):
- CG14011 (uncharacterized protein): implicated via orthology, IEA based on CCDC34 (Hsa)

Disease: spermatogenic failure 76
A spermatogenic failure characterized by oligoasthenoteratozoospermia that has material basis in homozygous mutation in the CCDC34 gene on chromosome 11p14.1.
Identifier: DOID:0070575
Synonyms: SPGF76
Parent terms: is a autosomal recessive disease; is a spermatogenic failure
